Signature: Leukemia_Alcalay05_369genes
Species: Homo sapiens
Database: GeneSigDB
Description: Table S2. Decreased and increased expression in NPMc+ leukemias D = Decreased expression; I = Increased expression 
Tissue: Leukemia
Study organism: Human
Platform: affy_U133A
Source paper: PMID 15831697, TableS21

Genes (329):
GPX7, TGIF2, DTYMK, ADGRE1, MEIS1, NPR3, RHOBTB3, GPA33, TK1, ICA1, CHD7, CHAF1A, PBX3, ADISSP, IGFBP2, INSL3, HNRNPA3, PRG3, IFITM1, CORO1B, IGHA1, CSGALNACT1, PALM2AKAP2, MTMR9, PTX3,
HOXA10, SERPINF1, BANK1, CDC6, VEGFA, CDKN3, ARHGAP22, HOMER2, HAAO, USP13, ASPH, CDKN2C, KRT18, H2BC6, H2AC19, UBE2G2, SC5D, DLGAP5, SLC24A3, BIK, ITM2A, EXO1, LAPTM4B, STOM, CLU,
GNB5, LTBP1, HNRNPD, HOXB2, FTO, NINJ2, GET3, NKX3-1, MKI67, DAAM1, ITGA9, HLA-DRB5, NXT2, RBM3, HOXB6, NUP210, TRIB2, HOXA2, WASF1, CDC20, ARHGAP25, CCNA2, MAP2K3, AGTPBP1, GNG7,
HLA-DMA, CCNB1, MAN1A1, RAB38, HDAC9, SNX10, ITM2C, WDFY3, ANK1, MMP2, POLD1, MECR, SNCAIP, MCM4, DUT, GSN, SMPDL3A, IFITM2, SMC4, MDFIC, MN1, WDR62, KIF4A, SELENOP, GYPA,
STRN3, HMMR, SPATA6, HOXB7, RAB13, FBXO28, KCNIP2, POLE, FOXM1, PMAIP1, COL4A5, HMGN3, PTTG1, DHFR, RASGRP3, KIAA0930, TSPAN13, C3AR1, ABCG2, BAALC, MIR3187, QPRT, FAM110B, SLC29A3, CDC42BPB,
SERPINB6, FKBP1B, HOXA4, AQP3, ENDOD1, RP13-672B3.2, HLA-DRB6, LUM, SGPL1, VANGL1, UGGT2, FZD7, GRB10, MSMO1, HPCAL1, PLXNC1, RTL8A, CIITA, DDX60, CD38, UNC13B, RAD23B, CAVIN2, RP1-170O19.21, HOXA1,
SORL1, CHEK1, POLE2, NCAPH, TLR4, PAK6, CYFIP2, NAALADL1, DEFB1, KYNU, IRX5, IL1R2, MREG, HLA-DPA1, H2BC12, NAB2, SRD5A1, ITGA5, POU4F1, XPA, ATP8A1, ARL2, TUBG1, SERPINI1, RRBP1,
STK32B, RPS6KC1, MACO1, PRR5L, SNX11, RTL8C, ACAA2, HOXA6, ACVR1B, BEX3, CPA3, CORO2A, ITGB5, AC026703.1, TANK, ALDH4A1, MTARC2, CTNNA1, IGFBP7, HOXB9, RPS6KA2, IL2RG, CKS1B, MICAL1, BCL10,
ASB9, TOM1L1, RSAD2, OTULINL, NNT, CD34, ADAM17, TYMS, FOXC1, TMEM106C, PITPNC1, HNMT, RRM2, CRHBP, TPX2, IP6K1, BLVRB, ACVR1, ATP6V1B2, ZNF580, CFH, AGXT, INPP4B, ADAMDEC1, F13A1,
TMBIM1, GALC, CD48, CD69, SYNGR1, KIFC1, KIF23, WDR91, PROM1, RP11-298C3.2, CD96, SIDT1, BIRC5, CENPM, TESC, TRAK2, H2BC4, DLG5, LRIG1, HMGCS1, GSTM3, EPS8, FAAH, MCM10, TRIM32,
PSEN1, UBE2C, PPP1R26, MTHFD1, ADO, RHD, PIEZO2, PLS1, SCHIP1, LY86, DRAM1, PLXND1, JAG1, PIP5K1B, S100B, MCM2, ATF6B, NGLY1, HLA-DRA, CD200, TNFRSF14, CDC25C, KIF2C, SEMA4C, OGG1,
LMNA, TRH, HADH, EVL, HOXB5, KCNK5, DSC2, H2BC21, PBX2, TFDP1, HGF, ABCC6P2, HOXA7, LTB, ABCB1, MLLT3, DHRS3, RGS10, HOXA5, ZCCHC2, SCYL3, STRA13, COCH, ACAT1, SEPTIN9,
PDGFD, RPA1, GATA2, CCNF, GAMT, ECHDC2, PCDH9, SLC1A4, DPYSL3, SPARC, EGFL7, EPB41L3, NFE2L3, STAP1, TCEAL9, SHCBP1, PLAGL1, LAMB2, HOXB3, CCNB2, HOXA11, CTNND1, REPS2, MAD2L1, TBL2,
WT1, IDH2, B4GALT6, GYPC
